Organism: Homo sapiens
Source: Enrichr library DSigDB
Set type: genes related to a drug: targets, kinase assay hits, perturbation signatures and literature links
Resource: http://tanlab.ucdenver.edu/DSigDB/DSigDBv1.0/

Genes (34):
HSD17B10, IL6, MAPT, THPO, TDP1, ALOX15B, CFTR, MMP9, RELA, GLS, STK33, CXCL8, MAPK3, IDH1, CYP1A2, GAPDH, TJP1, EGF, POLB, NFKB1, ABCB11, VDR, EHMT2, KCND3, FN1,
RGS4, CASR, ATXN2, SLC5A6, PTGER2, PRKCE, MAPK1, TP53, CYP2C19

Gene set: chelerythrine CTD 00000834
